Organism: Macaca mulatta
Source: Gene Ontology annotations
Aspect: cellular component
Evidence codes: IBA biological aspect of ancestor; IEA electronic annotation; ISS sequence or structural similarity

Genes annotated directly (9):
- AIF1 (allograft inflammatory factor 1): colocalizes with, IEA; IBA; ISS | located in, IEA
- BLOC1S6 (biogenesis of lysosomal organelles complex 1 subunit 6): is active in, IEA
- CD2AP (CD2 associated protein): is active in, IEA
- CNP (2',3'-cyclic nucleotide 3' phosphodiesterase): is active in, IEA
- COBL (cordon-bleu WH2 repeat protein): colocalizes with, IBA; IEA
- CORO1B (coronin 1B): located in, IEA | is active in, IBA
- CTTN (cortactin): colocalizes with, IEA; IBA
- KEAP1 (kelch like ECH associated protein 1): part of, IEA
- POF1B: located in, IEA | is active in, IBA

Genes annotated directly: is active in, IBA (28):
- A0A5F8APT4
- ACTB
- ACTBL2
- ACTE1
- ACTL8
- AFAP1
- CORO1C (coronin 1C)
- CORO2A (coronin 2A)
- CORO2B (coronin 2B)
- CORO6 (coronin 6)
- CORO7 (coronin 7)
- DIAPH1 (diaphanous related formin 1)
- DIAPH2 (diaphanous related formin 2)
- DIAPH3 (diaphanous related formin 3)
- F6PM91
- FHDC1 (FH2 domain containing 1)
- H9H3N9
- LOC700393 (POTE ankyrin domain family member G)
- LOC705671
- LOC719690
- MYO9A (myosin IXA)
- PLS1 (plastin 1)
- TLR9 (toll like receptor 9)
- TPM1 (tropomyosin 1)
- TPM2 (tropomyosin 2)
- TPM3 (tropomyosin 3)
- TPM4 (tropomyosin 4)
- TWF1

Genes annotated directly: located in, IEA (32):
ACKR2, AMOT, APC2, AVIL, CERS5, DMTN, EZR, FMN1, FMN2, FYN, GDPD2, GJB6, LMOD2, LUZP1, MARK2, MISP, MYO1A, MYO1B, MYO1C, MYO1H, PAK1, PALLD, RHOQ, SH2B2, SHROOM4,
SRC, TMOD1, VPS11, VPS18, WAS, WHRN, WIPF1

Genes annotated directly: colocalizes with, IEA (9):
ACTN1, ANXA1, DNAJA3, GAS2L2, HCK, MYO5A, RAC2, TEK, TSC1

Genes annotated directly: colocalizes with, IBA (5):
AIF1L, COTL1, DBN1, HCLS1, UBE2D4

Genes annotated directly: is active in, IBA | located in, IEA (5):
- ACTA1
- CORO1A (coronin 1A)
- ACTC1
- LCP1 (lymphocyte cytosolic protein 1)
- ACTG1

Further genes annotated to more specific terms (20):
PDLIM3, PDLIM4, DUSP22, SPECC1, NCKAP1, CARMIL1, PDLIM5, MYO18B, PDLIM1, JAM3, DPYSL3, KPTN, PDLIM7, MYO6, RAC3, LDB3, SPECC1L, PDLIM2, MYO3A, TMSB15A

GO term: actin filament
A filamentous structure formed of a two-stranded helical polymer of the protein actin and associated proteins. Actin filaments are a major component of the contractile apparatus of skeletal muscle and the microfilaments of the cytoskeleton of eukaryotic cells. The filaments, comprising polymerized globular actin molecules, appear as flexible structures with a diameter of 5-9 nm. They are organized into a variety of linear bundles, two-dimensional networks, and three dimensional gels. In the cytoskeleton they are most highly concentrated in the cortex of the cell just beneath the plasma membrane.
Identifier: GO:0005884
Synonyms: microfilament
Parent terms: is a polymeric cytoskeletal fiber; part of actin cytoskeleton
Child terms with annotated genes: filamentous actin (26)
